Transcription factor: FOXI3 (forkhead box I3)
Species: Homo sapiens
Database: ChEA3 tissue library, prostate
Content: genes co-expressed with the factor in samples of this tissue

Co-expressed genes (300):
UBE2L5, DBIL5P2, RP11-216N14.5, RP11-216N14.7, RP11-759F5.1, VSIG8, RP11-475E11.2, MIOX, CTC-539A10.7, RP5-849H19.2, RP4-728D4.3, THEM5, RP11-430H12.2, CTD-2547L16.3, RP11-101O6.2, SH2D2A, C2orf80, POU5F1P4, RP11-403I13.10, RP11-413E1.2, AIM2, AL365181.1, C2CD4D, LRRC71, TIPE2,
RP11-569G9.7, VRTN, MRPL53P1, FABP2, RP4-593M8.1, KRT17P5, CFAP45, FCER1A, RP4-717I23.2, TMCO2, RP11-82K18.2, CYCSP52, VHLL, LENEP, RPL7AP15, RPL39P6, ST8SIA6, PADI4, RP11-363H12.1, TTC24, KRT17P7, RPL26P9, XCR1, RPS3AP12, FCRL3,
TSACC, HORMAD1, RP11-235D19.2, MROH7-TTC4, HSPE1P25, S100A5, FCGR1CP, RXFP4, RP11-430G17.1, H2BC20P, CTBP2P8, FCRL6, CLCA3P, GAPDHP32, RP11-190A12.7, GNAT2, RP1-21O18.3, UBE2D3P3, SDHDP6, FCGR1A, SNHG28, RP11-347J14.4, RP11-272L13.4, SLAMF8, RP11-603J24.7,
MTX1LP, AC243756.1, RP11-558F24.2, RP11-182I10.2, UTS2, S100A9, TNFSF11, NTRK1, CDC42SE1, RPS13P2, AKR1B10P2, MT2P1, CD1B, RP5-1065J22.2, TUBBP10, S100A8, BLACE, RP11-272L13.2, ABC13-48559800H2.1, GDPD2, NPM1P39, KRT8P45, RAD1P2, RP5-892F13.2, FGR,
MNDA, AQP10, PRAMEF1, PTAFR, ANXA9, TMPRSS12, RP4-620F22.3, ETV3L, COX6CP13, CTSS, APOC1P1, OR10J2P, TRIM46, MINDY1, AC242988.1, CSF3R, RP4-604A21.1, RPL5P4, MAP2K4P1, SMAP2, LINGO4, FCRL1, MPTX1, CYCSP51, CD1A,
TNFRSF1B, RP11-666A1.7, RP5-908D6.1, HMGN1P5, INKA2, CHIAP1, RP5-1118D24.2, THEMIS2, RP5-1053E7.3, RP11-404O13.4, CA14, DPPA2, DNAJB7, CDNF, NRBF2P3, CXXC1P1, CELF3, RP1-228H13.2, CD1C, YTHDF2P1, RP11-451O13.1, TMEM221, CD53, KIF19, S100A7A,
CH17-270A2.2, RP11-540D14.8, CD1D, AL360294.1, TCL1A, DCST1, AL365202.1, AL138479.3, HSD3BP4, S100A3, FNDC7, FCGR1BP, SEC63P1, CIMAP2, RP11-597G23.1, LYSMD1, RP11-492D6.3, AGO4, RP11-201O14.1, MSTO2P, RPL12P14, SPACA7, BNIP3P37, ZDHHC18, ATP1B4,
RP11-458I7.1, RP11-680E19.1, HTR3B, RP3-477M7.5, RP3-476K8.4, PGA3, SLC2A3P2, TCF24, OTUD6A, HMGB3P9, PYHIN1, GARIN2, PSMD8P1, RP5-1198O20.5, PADI2, PADI6, RP5-859M6.1, BNIPL, PRR27, FCRL2, BCAS2P2, HCN3, FTH1P22, HSPD1P6, NADK,
PINLYP, SLC2A14, PRDM14, PRDM9, RP11-460G11.2, ODCP, RP11-175P13.3, PNPLA1, CIMIP5, TMPRSS11BNL, C1orf56, SNTN, PFN1P8, MT1XP1, IGHVII-28-2, ELMOD1, CD160, TBX19, TLCD3B, RP11-1348G14.1, IMPG2, ANKRD55, RP11-382D8.5, C1orf162, SKOR2,
NR0B2, UBQLN4P1, XKR8, SYCP1, DPYD, RP4-789D17.4, CD5L, AL049794.1, AC241377.1, TERB2, CD52, ACTG1P9, RP11-124D2.7, NYAP2, HMGN2P17, RP11-182I10.1, RP11-274B21.12, PANO1, GBP5, EIF2S2P5, KRT18P59, TSEN15P2, RP11-334A14.2, S100A12, KCNAB2,
CYP21A1P, RP11-428G5.7, LLNLF-173C4.2, NAP1L4P1, RP11-58E21.1, WNT9B, RP11-346I3.2, VWC2, XXBAC-BPG111L9.8, RP11-483G21.3, RP11-231P20.5, DNAH10OS, RP11-462B18.1, LLNLF-173C4.1, RPEP3, GRID1, SLIRP-OT1, LAPTM5, CYP7A1, AC009977.1, PIK3CD, RP11-4K3__A.3, LINC00933, CLLU1, UBE2V2P4,
RP1-217P22.2, OR7A5, CAGE1, ZIM3, RIT1, RPS6KA1, RP11-335G20.7, PRDX3P2, FBXO6, RP11-77H9.1, LCK, PTPN22, CIART, GAPDHP33, GPR141, CH17-385C13.2, TSPAN2, ANKRD45, MYBPC3, SHE, DDX11L16, IL6R, C1orf87, STK40, KRT18P57
